Organism: Mus musculus
Source: miEAA, TransmiR Transcription factors precursor

microRNAs (92):
mmu-mir-106b mmu-mir-12182 mmu-mir-12185 mmu-mir-1224 mmu-mir-1839 mmu-mir-185 mmu-mir-1958 mmu-mir-1960 mmu-mir-1981 mmu-mir-21a mmu-mir-22 mmu-mir-25 mmu-mir-26a-1 mmu-mir-301a mmu-mir-3064 mmu-mir-3072 mmu-mir-3077 mmu-mir-3084-1 mmu-mir-3092 mmu-mir-30d mmu-mir-31 mmu-mir-343 mmu-mir-3572 mmu-mir-378c mmu-mir-423
mmu-mir-484 mmu-mir-5104b mmu-mir-5112 mmu-mir-5121 mmu-mir-5124a mmu-mir-5125 mmu-mir-5133 mmu-mir-5136 mmu-mir-5620 mmu-mir-568 mmu-mir-6236 mmu-mir-6359 mmu-mir-6376 mmu-mir-684-1 mmu-mir-6897 mmu-mir-6898 mmu-mir-6900 mmu-mir-6905 mmu-mir-6911 mmu-mir-6928 mmu-mir-6934 mmu-mir-6956 mmu-mir-6958 mmu-mir-6962 mmu-mir-6966
mmu-mir-6967-1 mmu-mir-6967-2 mmu-mir-697 mmu-mir-6979 mmu-mir-6984 mmu-mir-6986 mmu-mir-6987 mmu-mir-6998 mmu-mir-700 mmu-mir-7009 mmu-mir-702 mmu-mir-7024 mmu-mir-7026 mmu-mir-7027 mmu-mir-7037 mmu-mir-7043 mmu-mir-7049 mmu-mir-7064 mmu-mir-7065 mmu-mir-7069 mmu-mir-707 mmu-mir-7073 mmu-mir-7077 mmu-mir-7078 mmu-mir-7079
mmu-mir-7081 mmu-mir-7084 mmu-mir-7085 mmu-mir-7089 mmu-mir-7090 mmu-mir-7227 mmu-mir-7237 mmu-mir-759 mmu-mir-7665 mmu-mir-7687 mmu-mir-770 mmu-mir-7a-2 mmu-mir-8107 mmu-mir-872 mmu-mir-92b mmu-mir-93 mmu-mir-9769

microRNA set: Nkx6-1
